GO term: fibroblast growth factor receptor activity
Species: Sus scrofa
Database: Gene Ontology annotations
Description: Combining with a fibroblast growth factor receptor ligand and transmitting the signal across the plasma membrane to initiate a change in cell activity.
Identifier: GO:0005007
Synonyms: FGF receptor activity; FGF-activated receptor activity; FGFR; fibroblast growth factor-activated receptor activity
Parent terms: is a transmembrane receptor protein tyrosine kinase activity
Aspect: molecular function
Evidence codes: IBA biological aspect of ancestor; IEA electronic annotation

Genes annotated directly (1):
- FGFRL1 (fibroblast growth factor receptor like 1): enables, IEA

Genes annotated directly: enables, IEA; IBA (4):
FGFR1, FGFR2, FGFR3, FGFR4
